# 3',5'-cGMP-stimulated cyclic-nucleotide phosphodiesterase activity

Organism: Macaca mulatta
Source: Gene Ontology annotations
Aspect: molecular function
Evidence codes: IBA biological aspect of ancestor; IEA electronic annotation; ISS sequence or structural similarity

Catalysis of the reaction: nucleoside 3',5'-cyclic phosphate + H2O = nucleoside 5'-phosphate; catalytic activity is increased in the presence of cGMP.

Genes annotated directly (3):
- PDE2A3: enables, ISS
- PDE11A (phosphodiesterase 11A): enables, IBA; IEA; ISS
- PDE10A (phosphodiesterase 10A): enables, IBA; IEA; ISS

Identifier: GO:0004118
Parent terms: is a 3',5'-cyclic-nucleotide phosphodiesterase activity
